# CX5011

Organism: Homo sapiens
Source: Probes & Drugs

Targets (5):
- CSNK2B (casein kinase 2 beta): biochemical pActivity 8.52; cellular pActivity 6.57
- CSNK2A3 (casein kinase 2 alpha 3): biochemical pActivity 9.01
- CSNK2A2 (casein kinase 2 alpha 2): biochemical pActivity 8.52; cellular pActivity 6.57
- CSNK2A1 (casein kinase 2 alpha 1): biochemical pActivity 7.01
- PIM1 (Pim-1 proto-oncogene, serine/threonine kinase): inhibitor; biochemical pActivity 5.6
